Organism: Homo sapiens
Source: Probes & Drugs

Targets (4):
- MAPT (microtubule associated protein tau): biochemical pActivity 4.4
- L3MBTL1 (L3MBTL histone methyl-lysine binding protein 1): biochemical pActivity 5.2
- MEN1 (menin 1): biochemical pActivity 4.85
- KMT2A (lysine methyltransferase 2A): biochemical pActivity 4.85

Compound: PD225902
